Transcription factor: ZKSCAN8 (zinc finger with KRAB and SCAN domains 8)
Species: Homo sapiens
Database: ChEA3, GTEx co-expression library
Content: the 300 genes whose expression follows the factor's most closely across GTEx samples

Co-expressed genes (300):
PHC3, MYSM1, SENP6, PRP4K, TAF1, SRSF11, CREBZF, MTR, SMAD4, ZNF791, UBE2Q2P1, DVL3, RBM25, CCDC50, DICER1, ZNF354C, ZNF136, ZNF12, ZNF354B, SF3B1, DENND6A, GON4L, YTHDC2, PHIP, VPS13B,
DDX42, SENP7, U2SURP, GATAD1, SETD1B, UHRF2, FAM76B, SCAF8, ZNF665, ZRANB2, NKTR, ZBTB8A, ZSCAN12, ANKRA2, ATP6V1F, MED23, BCLAF1, SREK1, BTAF1, SMARCE1, SON, SLC25A36, ZBED5, NPHP3, FNBP4,
LUC7L2, MIEN1, TXNL4A, ERCC6L2, PTAR1, CEP95, SHPRH, ACOT8, PRKAA1, ST7-AS1, CRTC3, VPS54, TTC28, RNPC3, CPSF6, ZNF333, ASXL1, ZC3H7A, PHF3, WDR11, DCAF16, FHIP2A, ZNF343, PPIG, DHX38,
SMC5, VPS13C, MAML1, CEP120, EIPR1, WRN, SIN3A, ZNF345, HGSNAT, THOC2, MRPL28, RAD54L2, NSMCE4A, CARF, THUMPD1, ZNF449, FUBP1, LSM14A, CHD6, ATP6V0C, RBL2, NUP160, ZNF224, KMT2A, LAGE3,
DIDO1, CENPC, CAPN7, GK5, CTDSP2, TBCEL, GLUD1P3, GOLGB1, ADAMTS9-AS2, SPEN, CEP44, ARID4B, CTDSPL2, XRN1, TBC1D2B, LSM4, ARGLU1, AASS, ZNF740, SEC14L1P1, TACC1, LATS1, ZBTB26, KHNYN, WDR19,
MTX3, NUP54, ARPC5L, CHD2, RBM43, OTUB1, KANK2, NIPBL, USP34, ARMCX4, GET3, KHDC4, ATP6V1D, HNRNPDL, TRIM33, HSPG2, HIPK3, SRRM1, MON2, KLF9, TGFBR3, MED13L, UBE2M, KRIT1, IPO8,
HECTD2, NAA38, CHD9, RYK, PAXBP1, ZNF397, RBPMS, ABL1, NFAT5, FARSA, LINC01359, ANKRD36B, NID1, RICTOR, ARNT, PARD3B, TNRC18, TOLLIP, RBMS3, BOD1L1, SH3D19, SUPT6H, RC3H2, ZNF699, ZFC3H1,
BIRC6, ANKRD36, SMAD5, TSTD2, PPP6R3, FIBP, SETBP1, GTF2IRD2B, CDK5, PRDM5, DENND4C, ATP5MF, ZNF496, LINC01376, SUN1, SLC12A4, PIK3C2A, ZNF507, PHF2, SLC4A7, UBR1, ZNF322, DTWD1, GSK3A, NR2C1,
PMVK, TENT2, KMT2E, ESYT2, TNS2, ATP8B2, INO80D, FUBP3, N4BP2L2, SH3BP5-AS1, WSB1, ZNF512, TTC21B, PIGL, PTRHD1, KLF16, NEMP1, ETAA1, FTX, AP2S1, BMPR1A, DORIP1, LEPROT, TMEM250, ASH1L,
NACC1, MIB1, EVC2, TTC17, BLOC1S2, MAMDC2, POU2F1, RBMX, ATXN1L, ZNF655, GOLGA6L4, ZNF662, ATRX, PNISR, GTF2IRD2, CCM2, FER, AFF4, NEK9, SIX5, LRCH3, MRPL52, TTC32, CCNT2, RNF187,
ROCK1, NEDD8, PPWD1, MARCHF6, ZNF639, DMTF1, PPP2CA, RMP64, UGGT2, GFOD3P, LZTS2, CNTLN, ZNF3, CCDC66, COMMD9, PFDN6, INPP5B, ZKSCAN3, UBL5, GOLGA8R, PAN3, SRSF4, DESI1, HAUS3, UBP1,
KATNB1, ANKRD12, CMC2, RBM39, MYPOP, NONO, PBRM1, TCF7L1, ARHGAP6, ZNF559, LCMT1, ATP11C, GINM1, KLHL20, ZNF783, MON1A, ZC3H6, HSPBP1, DNAJC7, TNRC6A, ZNF175, ZNF558, FGFR1, WWTR1, TAF2
